Organism: Homo sapiens
Source: Enrichr library DisGeNET
Set type: genes associated with a disease
Resource: https://www.disgenet.org

Genes (9):
COL2A1, IDH1, ACVR2A, PTPN11, PTH1R, IDH2, GNAS, EXT1, PTHLH

Gene set: Enchondromatosis
